# Pancreatic Acinar Cell Pancreas CL:0002064

Organism: Mus musculus
Source: Enrichr library Tabula Muris
Set type: marker genes of a cell type
Resource: https://tabula-muris.ds.czbiohub.org/

Genes (75):
- Amy2b (amylase 2b)
- Arhgdig (Rho GDP dissociation inhibitor gamma)
- Arhgef26 (Rho guanine nucleotide exchange factor 26)
- Cabp2 (calcium binding protein 2)
- Cachd1 (cache domain containing 1)
- Cpb1 (carboxypeptidase B1)
- Casp9 (caspase 9)
- Cckar (cholecystokinin A receptor)
- Cel (carboxyl ester lipase)
- Cela1 (chymotrypsin-like elastase family, member 1)
- Cela2a (chymotrypsin-like elastase family, member 2A)
- Cela3b (chymotrypsin-like elastase family, member 3B)
- Chst2 (carbohydrate sulfotransferase 2)
- Clps (colipase, pancreatic)
- Col7a1 (collagen, type VII, alpha 1)
- Cpa1 (carboxypeptidase A1, pancreatic)
- Cpa2 (carboxypeptidase A2, pancreatic)
- Ctrb1 (chymotrypsinogen B1)
- Ctrc (chymotrypsin C)
- Ctrl (chymotrypsin-like)
- Cuzd1 (CUB and zona pellucida-like domains 1)
- Derl3 (Der1-like domain family, member 3)
- Dmbt1 (deleted in malignant brain tumors 1)
- Edaradd (EDAR associated via death domain)
- Erp27 (endoplasmic reticulum protein 27)
- Extl1 (exostosin-like glycosyltransferase 1)
- Fgf21 (fibroblast growth factor 21)
- Gal (galanin and GMAP prepropeptide)
- Galnt6 (polypeptide N-acetylgalactosaminyltransferase 6)
- Gamt (guanidinoacetate methyltransferase)
- Gata4 (GATA binding protein 4)
- Gdpd5 (glycerophosphodiester phosphodiesterase domain containing 5)
- Gjb2 (gap junction protein, beta 2)
- Gls2 (glutaminase 2 (liver, mitochondrial))
- Gnmt (glycine N-methyltransferase)
- Gp2 (glycoprotein 2 zymogen granule membrane)
- Homer2 (homer scaffolding protein 2)
- Hsd17b13 (hydroxysteroid (17-beta) dehydrogenase 13)
- Il22ra1 (interleukin 22 receptor, alpha 1)
- Klk1 (kallikrein 1)
- Lrrc7 (leucine rich repeat containing 7)
- Matn4 (matrilin 4)
- Myo5c (myosin VC)
- Nat8 (N-acetyltransferase 8 (GCN5-related))
- Nphs1 (nephrosis 1, nephrin)
- Nupr1 (nuclear protein transcription regulator 1)
- P2rx1 (purinergic receptor P2X, ligand-gated ion channel, 1)
- Pah (phenylalanine hydroxylase)
- Pdia2 (protein disulfide isomerase associated 2)
- Ggt1 (gamma-glutamyltransferase 1)
- Pla2g1b (phospholipase A2, group IB, pancreas)
- Pnlip (pancreatic lipase)
- Pnliprp1 (pancreatic lipase related protein 1)
- Pnliprp2 (pancreatic lipase-related protein 2)
- Prss1 (serine protease 1 (trypsin 1))
- Prss2 (serine protease 2)
- Prss3 (serine protease 3)
- Ptf1a (pancreas specific transcription factor, 1a)
- Rab26 (RAB26, member RAS oncogene family)
- Ranbp3l (RAN binding protein 3-like)
- Rbpjl (recombination signal binding protein for immunoglobulin kappa J region-like)
- Rnase1 (ribonuclease, RNase A family, 1 (pancreatic))
- Serpini2 (serine (or cysteine) peptidase inhibitor, clade I, member 2)
- Slc19a2 (solute carrier family 19 (thiamine transporter), member 2)
- Slc1a5 (solute carrier family 1 (neutral amino acid transporter), member 5)
- Slc38a3 (solute carrier family 38, member 3)
- Slc39a5 (solute carrier family 39 (metal ion transporter), member 5)
- Slc6a9 (solute carrier family 6 (neurotransmitter transporter, glycine), member 9)
- Slc7a11 (solute carrier family 7 (cationic amino acid transporter, y+ system), member 11)
- Sostdc1 (sclerostin domain containing 1)
- Spdef (SAM pointed domain containing ets transcription factor)
- Sycn (syncollin)
- Tead2 (TEA domain family member 2)
- Tff2 (trefoil factor 2 (spasmolytic protein 1))
- Zg16 (zymogen granule protein 16)
